Organism: Dictyostelium discoideum
Source: Gene Ontology annotations
Aspect: biological process
Evidence codes: IEA electronic annotation

Genes annotated directly (1):
- guaD: involved in, IEA

Further genes annotated to more specific terms (1):
- hprT (hypoxanthine phosphoribosyltransferase)

GO term: guanine metabolic process
The chemical reactions and pathways involving guanine, 2-amino-6-hydroxypurine, a purine that is one of the five main bases found in nucleic acids and a component of a number of phosphorylated guanosine derivatives whose metabolic or regulatory functions are important.
Identifier: GO:0046098
Synonyms: guanine metabolism
Parent terms: is a purine nucleobase metabolic process
Child terms with annotated genes: guanine catabolic process (1); guanine biosynthetic process (1)
